base-excision repair, AP site formation via deaminated base removal
Xenopus tropicalis, Gene Ontology annotations

A base-excision repair, AP site formation process occurring via excision of a deaminated base.

Identifier: GO:0097510
Parent terms: is a base-excision repair, AP site formation
Aspect: biological process
Evidence codes: IBA biological aspect of ancestor

Genes annotated directly (1):
- ung (uracil DNA glycosylase): involved in, IBA
